Organism: Xenopus tropicalis
Source: Gene Ontology annotations
Aspect: molecular function
Evidence codes: IEA electronic annotation

Genes annotated directly: enables, IEA (4):
gdnf, artn, nrtn, pspn

GO term: glial cell-derived neurotrophic factor receptor binding
A growth factor that binds selectively and non-covalently to glial cell-derived neurotrophic factor receptors.
Identifier: GO:0030116
Parent terms: is a growth factor receptor binding
